Organism: Homo sapiens
Source: Rat Genome Database disease ontology annotations
Evidence codes: EXP inferred from experiment; IDA direct assay; ISO sequence orthology

Genes annotated directly (64):
- ABCC8 (ATP binding cassette subfamily C member 8): ISO PMID:17657312
- AGT (angiotensinogen): EXP from CTD PMID:12606818
- AHR (aryl hydrocarbon receptor): EXP from CTD PMID:25831079
- AIFM1 (apoptosis inducing factor mitochondria associated 1): EXP from CTD PMID:16532269
- ANGPT2 (angiopoietin 2): ISO PMID:15135347
- APP (amyloid beta precursor protein): EXP from CTD PMID:21839817
- ARG2 (arginase 2): EXP from CTD PMID:23424623
- ATF4 (activating transcription factor 4): EXP from CTD PMID:14604972
- ATG5 (autophagy related 5): EXP from CTD PMID:20578144
- ATG7 (autophagy related 7): EXP from CTD PMID:21081844
- BCL2 (BCL2 apoptosis regulator): EXP from CTD PMID:11781163
- BCR (BCR activator of RhoGEF and GTPase): EXP from CTD PMID:23211037
- CAST (calpastatin): EXP from CTD PMID:17323976
- CAT (catalase): EXP from CTD PMID:17309078
- CCN2 (cellular communication network factor 2): ISO PMID:19395590
- CD40LG (CD40 ligand): EXP from CTD PMID:22295117
- CDC42 (cell division cycle 42): EXP from CTD PMID:19430526
- CTF1 (cardiotrophin 1): EXP from CTD PMID:23335628
- CTSB (cathepsin B): EXP from CTD PMID:22287159
- CYP2E1 (cytochrome P450 family 2 subfamily E member 1): EXP from CTD PMID:12086689
- DMD (dystrophin): EXP from CTD PMID:22795790
- DPP7 (dipeptidyl peptidase 7): EXP from CTD PMID:16725115
- EPO (erythropoietin): treatment, IDA PMID:22924373
- FABP3 (fatty acid binding protein 3): EXP from CTD PMID:18308699
- FAS (Fas cell surface death receptor): EXP from CTD PMID:15664267
- FASLG (Fas ligand): ISO from CTD PMID:15664267
- FGF19 (fibroblast growth factor 19): ISO from CTD PMID:24699334
- FGF2 (fibroblast growth factor 2): treatment, IDA PMID:22924373
- GAPDH (glyceraldehyde-3-phosphate dehydrogenase): EXP from CTD PMID:25725130
- GATM (glycine amidinotransferase): EXP from CTD PMID:22061828
- GSTP1 (glutathione S-transferase pi 1): EXP from CTD PMID:14710442
- HAVCR1 (hepatitis A virus cellular receptor 1): EXP from CTD PMID:24880025
- HMGB1 (high mobility group box 1): EXP from CTD PMID:19783637
- IFNG (interferon gamma): EXP from CTD PMID:10903806
- IL17A (interleukin 17A): EXP from CTD PMID:24949944
- IL1B (interleukin 1 beta): EXP from CTD PMID:10631206
- IL1RN (interleukin 1 receptor antagonist): EXP from CTD PMID:1838896
- IL6 (interleukin 6): EXP from CTD PMID:7608651
- INS-IGF2 (INS-IGF2 readthrough): ISO from CTD PMID:9826672
- KRT18 (keratin 18): EXP from CTD PMID:19783637
- LGALS3 (galectin 3): EXP from CTD PMID:22461450
- LPL (lipoprotein lipase): EXP from CTD PMID:10533957
- METTL14 (methyltransferase 14, N6-adenosine-methyltransferase non-catalytic subunit): EXP from CTD PMID:34648132
- MGMT (O-6-methylguanine-DNA methyltransferase): EXP from CTD PMID:21619552
- MIR192 (microRNA 192): EXP from CTD PMID:24880025
- MTHFR (methylenetetrahydrofolate reductase): EXP from CTD PMID:14723717
- MYCN (MYCN proto-oncogene, bHLH transcription factor): EXP from CTD PMID:21214410
- NFE2L2 (NFE2 like bZIP transcription factor 2): EXP from CTD PMID:24813929
- NOS2 (nitric oxide synthase 2): EXP from CTD PMID:10620138
- NR1H4 (nuclear receptor subfamily 1 group H member 4): EXP from CTD PMID:30996006
- POMC (proopiomelanocortin): EXP from CTD PMID:7608651
- PRNP (prion protein (Kanno blood group)): EXP from CTD PMID:18547651
- PUF60 (poly(U) binding splicing factor 60): EXP from CTD PMID:21435101
- RBP4 (retinol binding protein 4): EXP from CTD PMID:22061828
- RDH13 (retinol dehydrogenase 13): EXP from CTD PMID:27865848
- SET (SET nuclear proto-oncogene): EXP from CTD PMID:24555657
- SLC31A1 (solute carrier family 31 member 1): EXP from CTD PMID:19144690
- SOD1 (superoxide dismutase 1): EXP from CTD PMID:9548797
- SOD2 (superoxide dismutase 2): EXP from CTD PMID:19293248
- SOD3 (superoxide dismutase 3): EXP from CTD PMID:11529661
- SPARC (secreted protein acidic and cysteine rich): EXP from CTD PMID:23408952
- TBXA2R (thromboxane A2 receptor): EXP from CTD PMID:22206755
- TNF: EXP from CTD PMID:10631206
- TNNT2 (troponin T2, cardiac type): EXP from CTD PMID:17848144

Further genes annotated to more specific terms (33):
RUNX2, CUL4B, NOS3, MIR23A, F2, NEK9, MMP2, CSF3, PROC, POLR2A, PLG, EPAS1, GSTM1, PRL, TRPV4, GSTT1, PLAT, F5, SERPINC1, ANXA2, IL23R, TMEM208, A2M, AGXT, COL1A1,
MIA, VWF, GNAS, ABCB1, TFPI, HIF1A, COL2A1, LRP5

Disease: Necrosis
The pathological process occurring in cells that are dying from irreparable injuries. It is caused by the progressive, uncontrolled action of degradative ENZYMES, leading to MITOCHONDRIAL SWELLING, nuclear flocculation, and cell lysis. It is distinct it from APOPTOSIS, which is a normal, regulated cellular process.
Identifier: DOID:9005749
Synonyms: Necroses
Parent terms: is a Pathologic Processes
Child terms with annotated genes: osteonecrosis (30); gangrene (1); Infarction (5)
